Organism: Homo sapiens
Source: Probes & Drugs

Targets (16):
- ADRA1A (adrenoceptor alpha 1A): biochemical pActivity 4.97
- ADRA2A (adrenoceptor alpha 2A): biochemical pActivity 5.51
- ADRA2B (adrenoceptor alpha 2B): biochemical pActivity 4.96
- ADRA2C (adrenoceptor alpha 2C): biochemical pActivity 5.03
- CHRM2 (cholinergic receptor muscarinic 2): biochemical pActivity 5.33
- DRD1 (dopamine receptor D1): biochemical pActivity 4.71
- HRH1 (histamine receptor H1): antagonist; biochemical pActivity 7.7; drug target
- HTR2A (5-hydroxytryptamine receptor 2A): cellular pActivity 5.14
- KCNH2 (potassium voltage-gated channel subfamily H member 2): biochemical pActivity 5.55
- KDM4E (lysine demethylase 4E): biochemical pActivity 4.5
- LMNA (lamin A/C): biochemical pActivity 7.55
- MAPK1 (mitogen-activated protein kinase 1): biochemical pActivity 4.4
- OPRK1 (opioid receptor kappa 1): biochemical pActivity 5.2
- SLC6A2 (solute carrier family 6 member 2): biochemical pActivity 5.22
- SLC6A3 (solute carrier family 6 member 3): biochemical pActivity 6.05
- SLC6A4 (solute carrier family 6 member 4): biochemical pActivity 6.54

Compound: TRIPELENNAMINE
